GOBP_POSITIVE_REGULATION_OF_INTERLEUKIN_10_PRODUCTION
Homo sapiens, MSigDB 2026.2.Hs, GO biological process

positive regulation of interleukin-10 production

Exact source: GO:0032733

Members (39):
CLEC7A XCL1 NOD2 IL4 PYCARD ISG15 IL23A LGALS9 IL27RA PIBF1 LILRA5 IL13 HSPD1 CD274 HMGB1 EBI3 IL27 RAD21 INAVA IRF4 SYK TLR4 CD28 STAT3 IL12B
RBM47 IL6ST CD46 TNFSF4 TSLP PRKCZ F2RL1 TREM2 MIR145 CD40LG IL6 PLCG2 TLR9 TIGIT
